Organism: Homo sapiens
Source: miEAA, NPInter mature

microRNAs (64):
hsa-miR-101-3p, hsa-miR-106a-3p, hsa-miR-106b-3p, hsa-miR-1265, hsa-miR-1269a, hsa-miR-1271-3p, hsa-miR-1288-3p, hsa-miR-144-3p, hsa-miR-16-1-3p, hsa-miR-182-3p, hsa-miR-185-3p, hsa-miR-186-3p, hsa-miR-193b-3p, hsa-miR-204-3p, hsa-miR-205-5p, hsa-miR-20b-3p, hsa-miR-211-3p, hsa-miR-212-5p, hsa-miR-216a-3p, hsa-miR-22-3p, hsa-miR-302a-3p, hsa-miR-302b-3p, hsa-miR-302d-3p, hsa-miR-302e, hsa-miR-3117-3p,
hsa-miR-3169, hsa-miR-3174, hsa-miR-3185, hsa-miR-3199, hsa-miR-326, hsa-miR-330-3p, hsa-miR-3681-3p, hsa-miR-370-3p, hsa-miR-372-3p, hsa-miR-373-3p, hsa-miR-4275, hsa-miR-4306, hsa-miR-4318, hsa-miR-452-3p, hsa-miR-4644, hsa-miR-4676-3p, hsa-miR-4735-5p, hsa-miR-497-3p, hsa-miR-513a-3p, hsa-miR-519d-3p, hsa-miR-520a-5p, hsa-miR-520b-3p, hsa-miR-520c-3p, hsa-miR-520d-5p, hsa-miR-520e-3p,
hsa-miR-520f-3p, hsa-miR-526b-3p, hsa-miR-590-3p, hsa-miR-644a, hsa-miR-6866-3p, hsa-miR-7-2-3p, hsa-miR-760, hsa-miR-762, hsa-miR-766-3p, hsa-miR-877-3p, hsa-miR-892a, hsa-miR-892c-3p, hsa-miR-93-3p, hsa-miR-96-5p

microRNA set: YARS
